GO term: nucleus (part 5 of 6)
Species: Schizosaccharomyces pombe
Database: Gene Ontology annotations
Description: A membrane-bounded organelle of eukaryotic cells in which chromosomes are housed and replicated. In most cells, the nucleus contains all of the cell's chromosomes except the organellar chromosomes, and is the site of RNA synthesis and processing. In some species, or in specialized cell types, RNA metabolism or DNA replication may be absent.
Identifier: GO:0005634
Synonyms: cell nucleus
Parent terms: is a intracellular membrane-bounded organelle
Child terms with annotated genes: nuclear envelope (175); nuclear microtubule (1); nuclear lumen (689); nuclear inclusion body (22); nucleus leading edge (8); mitotic nuclear bridge (9); nuclear protein-containing complex (739); ascospore-type prospore nucleus (2)
Aspect: cellular component
Evidence codes: EXP inferred from experiment; HDA high-throughput direct assay; IBA biological aspect of ancestor; IC inferred by curator; IDA direct assay; IEA electronic annotation; IGI genetic interaction; IMP mutant phenotype; IPI physical interaction; ISM sequence model; ISO sequence orthology; ISS sequence or structural similarity; NAS non-traceable author statement; TAS traceable author statement

Genes annotated directly, continued:
- spn2: is active in, HDA PMID:16823372
- spn5: is active in, HDA PMID:16823372 | located in, IEA
- spn7: is active in, HDA PMID:16823372 | located in, IEA
- spo12: is active in, HDA PMID:16823372
- spo20: is active in, IDA (existence overlaps cellular response to nitrogen starvation) PMID:11294895; IDA (existence overlaps conjugation with cellular fusion) PMID:11294895; IDA (existence overlaps meiotic cell cycle phase) PMID:11294895 | located in, IEA
- spo4: is active in, IDA (existence overlaps meiotic cell cycle phase) PMID:11739743; HDA PMID:16823372; IBA | located in, IEA
- spo5: is active in, IDA (existence overlaps meiotic prophase I) PMID:16896214; IBA
- spo6: is active in, IDA (existence overlaps meiotic cell cycle phase) PMID:10886372; IDA (existence overlaps meiotic cell cycle phase) PMID:11739743; HDA PMID:16823372 | located in, IEA
- spo9: is active in, HDA PMID:16823372 | located in, IEA
- SPOM_SPAC1002.07C: is active in, HDA PMID:16823372 | located in, IEA
- SPOM_SPAC1039.03: is active in, HDA PMID:16823372 | located in, IEA
- SPOM_SPAC1039.06: is active in, HDA PMID:16823372 | located in, IEA
- SPOM_SPAC1071.09C: is active in, HDA PMID:16823372; IBA
- SPOM_SPAC11D3.01C: is active in, HDA PMID:16823372
- SPOM_SPAC11D3.02C: is active in, HDA PMID:16823372
- SPOM_SPAC11D3.04C: is active in, HDA PMID:16823372
- SPOM_SPAC11D3.16C: is active in, HDA PMID:16823372
- SPOM_SPAC11D3.17: is active in, HDA PMID:16823372 | located in, IEA
- SPOM_SPAC11E3.14: is active in, HDA PMID:16823372
- SPOM_SPAC11H11.03C: is active in, HDA PMID:16823372 | located in, IEA
- SPOM_SPAC1296.01C: is active in, HDA PMID:16823372 | located in, IEA
- SPOM_SPAC12B10.01C: is active in, HDA PMID:16823372
- SPOM_SPAC1327.01C: is active in, HDA PMID:16823372 | located in, IEA
- SPOM_SPAC13C5.04: is active in, HDA PMID:16823372; IBA
- SPOM_SPAC13C5.05C: is active in, HDA PMID:16823372 | located in, IEA
- SPOM_SPAC13G7.09C: is active in, HDA PMID:16823372
- SPOM_SPAC15A10.07: is active in, HDA PMID:16823372 | located in, IEA
- SPOM_SPAC1687.14C: is active in, HDA PMID:16823372; IBA | located in, IEA
- SPOM_SPAC1687.21: is active in, HDA PMID:16823372 | located in, IEA
- SPOM_SPAC16A10.03C: is active in, HDA PMID:16823372 | located in, IEA
- SPOM_SPAC16E8.18: is active in, HDA PMID:16823372
- SPOM_SPAC1705.02: is active in, HDA PMID:16823372
- SPOM_SPAC17A5.05C: is active in, HDA PMID:16823372
- SPOM_SPAC17C9.11C: is active in, HDA PMID:16823372
- SPOM_SPAC17H9.06C (uncharacterized protein): is active in, HDA PMID:10759889; HDA PMID:16823372; IBA | located in, IEA
- SPOM_SPAC1805.10: is active in, HDA PMID:16823372
- SPOM_SPAC1805.14: is active in, HDA PMID:16823372 | located in, IEA
- SPOM_SPAC1805.16C: is active in, HDA PMID:16823372 | located in, IEA
- SPOM_SPAC186.02C: is active in, HDA PMID:16823372 | located in, IEA
- SPOM_SPAC186.06: is active in, HDA PMID:16823372 | located in, IEA
- SPOM_SPAC186.07C: is active in, HDA PMID:16823372 | located in, IEA
- SPOM_SPAC186.08C: is active in, HDA PMID:16823372
- SPOM_SPAC18B11.09C: is active in, HDA PMID:16823372
- SPOM_SPAC18B11.11: is active in, HDA PMID:16823372 | located in, IEA
- SPOM_SPAC18G6.13: is active in, HDA PMID:16823372
- SPOM_SPAC1952.06C: is active in, HDA PMID:16823372 | located in, IEA
- SPOM_SPAC1952.08C: is active in, HDA PMID:16823372 | located in, IEA
- SPOM_SPAC19B12.07C: is active in, HDA PMID:16823372 | located in, IEA
- SPOM_SPAC19G12.09: is active in, HDA PMID:16823372 | located in, IEA
- SPOM_SPAC1B3.01C: is active in, HDA PMID:16823372
- SPOM_SPAC1B3.02C (Elf1 family transcription elongation factor): is active in, HDA PMID:16823372 | located in, IEA
- SPOM_SPAC1B3.06C: is active in, HDA PMID:16823372 | located in, IEA
- SPOM_SPAC1B3.08: is active in, HDA PMID:16823372
- SPOM_SPAC1B3.20: is active in, HDA PMID:16823372
- SPOM_SPAC1F12.06C: is active in, HDA PMID:16823372 | located in, IEA
- SPOM_SPAC1F12.10C: is active in, HDA PMID:16823372
- SPOM_SPAC1F7.10: is active in, HDA PMID:16823372
- SPOM_SPAC1F7.11C: is active in, ISM | located in, IEA
- SPOM_SPAC212.03: is active in, HDA PMID:16823372 | located in, IEA
- SPOM_SPAC222.13C: is active in, HDA PMID:16823372 | located in, IEA
- SPOM_SPAC222.18: is active in, ISS | located in, IEA
- SPOM_SPAC227.17C: is active in, HDA PMID:16823372
- SPOM_SPAC22A12.17C: is active in, HDA PMID:16823372 | located in, IEA
- SPOM_SPAC22E12.02 (splicing factor, WW domain -binding Rbm42): is active in, HDA PMID:16823372
- SPOM_SPAC22F8.03C: is active in, HDA PMID:16823372
- SPOM_SPAC22G7.03: is active in, HDA PMID:16823372
- SPOM_SPAC22H10.02: is active in, HDA PMID:16823372 | located in, IEA
- SPOM_SPAC22H10.05C: is active in, HDA PMID:16823372; IBA | located in, IEA
- SPOM_SPAC22H10.08: is active in, HDA PMID:16823372 | located in, IEA
- SPOM_SPAC23C11.07: is active in, HDA PMID:16823372
- SPOM_SPAC24B11.05 (pyrimidine 5'-nucleotidase): is active in, HDA PMID:16823372
- SPOM_SPAC24H6.08: is active in, HDA PMID:16823372
- SPOM_SPAC24H6.10C: is active in, HDA PMID:16823372
- SPOM_SPAC25B8.09: is active in, HDA PMID:16823372 | located in, IEA
- SPOM_SPAC25B8.10: is active in, HDA PMID:16823372 | located in, IEA
- SPOM_SPAC25B8.11: is active in, HDA PMID:16823372; IBA | located in, IEA
- SPOM_SPAC25B8.12C (nucleotide-sugar phosphatase): is active in, HDA PMID:16823372 | located in, IEA
- SPOM_SPAC25G10.01: is active in, HDA PMID:16823372 | located in, IEA
- SPOM_SPAC26F1.07: is active in, HDA PMID:16823372
- SPOM_SPAC26H5.09C: is active in, HDA PMID:16823372; IBA
- SPOM_SPAC27E2.01: is active in, HDA PMID:16823372 | located in, IEA
- SPOM_SPAC27E2.03C: is active in, HDA PMID:16823372 | located in, IEA
- SPOM_SPAC27F1.10: is active in, HDA PMID:16823372
- SPOM_SPAC29A4.06C: is active in, HDA PMID:16823372
- SPOM_SPAC29B12.11C (WW domain-binding protein): is active in, HDA PMID:16823372; IBA | located in, IEA
- SPOM_SPAC29B12.13: is active in, HDA PMID:16823372 | located in, IEA
- SPOM_SPAC29E6.09: is active in, HDA PMID:16823372
- SPOM_SPAC2C4.08: is active in, HDA PMID:16823372
- SPOM_SPAC2F3.05C: is active in, HDA PMID:16823372 | located in, IEA
- SPOM_SPAC2H10.01: is active in, HDA PMID:16823372 | located in, IEA
- SPOM_SPAC30C2.08: is active in, HDA PMID:16823372 | located in, IEA
- SPOM_SPAC30D11.14C: is active in, HDA PMID:16823372 | located in, IEA
- SPOM_SPAC31G5.21: is active in, HDA PMID:16823372
- SPOM_SPAC3A11.11C (pyridoxal reductase): is active in, HDA PMID:16823372 | located in, IEA
- SPOM_SPAC3F10.12C: is active in, HDA PMID:16823372; IBA | located in, IEA
- SPOM_SPAC3G6.07: is active in, HDA PMID:16823372
- SPOM_SPAC3H5.11: is active in, HDA PMID:16823372 | located in, IEA
- SPOM_SPAC3H8.04: is active in, HDA PMID:16823372
- SPOM_SPAC3H8.08C: is active in, HDA PMID:16823372; IBA | located in, IEA
- SPOM_SPAC4A8.02C: is active in, HDA PMID:16823372
- SPOM_SPAC4A8.14: is active in, HDA PMID:16823372
- SPOM_SPAC4H3.03C (glucan 1,4-alpha-glucosidase): is active in, HDA PMID:16823372
- SPOM_SPAC4H3.04C: is active in, HDA PMID:16823372
- SPOM_SPAC4H3.06: is active in, HDA PMID:16823372; IDA PMID:38048463 | located in, IEA
- SPOM_SPAC4H3.08: is active in, HDA PMID:16823372
- SPOM_SPAC513.02: is active in, HDA PMID:16823372 | located in, IEA
- SPOM_SPAC513.07: is active in, HDA PMID:16823372 | located in, IEA
- SPOM_SPAC57A10.07: is active in, HDA PMID:16823372
- SPOM_SPAC5H10.03 (phosphoglycerate mutase/6-phosphofructo-2-kinase family): is active in, HDA PMID:16823372
- SPOM_SPAC5H10.04: is active in, HDA PMID:16823372
- SPOM_SPAC5H10.05C: is active in, HDA PMID:16823372
- SPOM_SPAC5H10.10: is active in, HDA PMID:16823372
- SPOM_SPAC607.02C: is active in, HDA PMID:16823372
- SPOM_SPAC607.06C: is active in, HDA PMID:16823372
- SPOM_SPAC630.06C (uncharacterized protein): is active in, HDA PMID:16823372
- SPOM_SPAC630.07C: is active in, HDA PMID:16823372 | located in, IEA
- SPOM_SPAC644.09: is active in, HDA PMID:16823372 | located in, IEA
- SPOM_SPAC664.13: is active in, HDA PMID:16823372 | located in, IEA
- SPOM_SPAC688.03C: is active in, HDA PMID:16823372
- SPOM_SPAC694.03: is active in, HDA PMID:16823372; IBA | located in, IEA
- SPOM_SPAC694.04C (uncharacterized protein): is active in, HDA PMID:16823372; IBA
- SPOM_SPAC6B12.13 (protein phosphatase inhibitor): is active in, HDA PMID:16823372; IBA | located in, IEA
- SPOM_SPAC6B12.14C: is active in, HDA PMID:16823372
- SPOM_SPAC6F6.11C: is active in, HDA PMID:16823372 | located in, IEA
- SPOM_SPAC6G10.10C: is active in, HDA PMID:16823372
- SPOM_SPAC6G9.01C: is active in, HDA PMID:16823372
- SPOM_SPAC7D4.05: is active in, HDA PMID:16823372; IBA | located in, IEA
- SPOM_SPAC806.02C: is active in, HDA PMID:16823372 | located in, IEA
- SPOM_SPAC806.06C: is active in, HDA PMID:16823372 | located in, IEA
- SPOM_SPAC869.04: is active in, HDA PMID:16823372 | located in, IEA
- SPOM_SPAC869.09 (Con-6 family protein): is active in, HDA PMID:16823372 | located in, IEA
- SPOM_SPAC8E11.04C: is active in, HDA PMID:16823372 | located in, IEA
- SPOM_SPAC8E11.05C: is active in, HDA PMID:16823372 | located in, IEA
- SPOM_SPAC9.07C: is active in, HDA PMID:16823372
- SPOM_SPAC9.11: is active in, HDA PMID:16823372 | located in, IEA
- SPOM_SPAC922.03: is active in, HDA PMID:16823372
- SPOM_SPAC922.06 (3-oxoacyl-): is active in, HDA PMID:16823372 | located in, IEA
- SPOM_SPAC926.02: is active in, HDA PMID:16823372 | located in, IEA
- SPOM_SPAC926.06C: is active in, HDA PMID:16823372 | located in, IEA
- SPOM_SPAC977.14C: is active in, HDA PMID:16823372 | located in, IEA
- SPOM_SPAC977.15: is active in, HDA PMID:16823372 | located in, IEA
- SPOM_SPAC9E9.15: is active in, HDA PMID:16823372 | located in, IEA
- SPOM_SPAC9G1.08C: is active in, HDA PMID:16823372
- SPOM_SPACUNK4.09: is active in, HDA PMID:16823372
- SPOM_SPACUNK4.15: is active in, HDA PMID:16823372
- SPOM_SPACUNK4.17: is active in, HDA PMID:16823372 | located in, IEA
- SPOM_SPAP27G11.12: is active in, HDA PMID:16823372 | located in, IEA
- SPOM_SPAP32A8.02: is active in, HDA PMID:16823372 | located in, IEA
- SPOM_SPAP8A3.07C: is active in, HDA PMID:16823372 | located in, IEA
- SPOM_SPAPB1A10.05: is active in, HDA PMID:16823372 | located in, IEA
- SPOM_SPAPB1E7.01C: is active in, HDA PMID:16823372
- SPOM_SPAPB24D3.06C: is active in, HDA PMID:16823372 | located in, IEA
- SPOM_SPAPB24D3.08C: is active in, HDA PMID:16823372 | located in, IEA
- SPOM_SPAPJ691.02: is active in, ISM
- SPOM_SPBC1105.01 (rRNA-processing Rrp12-like protein): is active in, HDA PMID:16823372; IBA
- SPOM_SPBC115.03: is active in, HDA PMID:16823372; IBA
- SPOM_SPBC1198.03C: is active in, HDA PMID:16823372 | located in, IEA
- SPOM_SPBC11C11.01: is active in, HDA PMID:16823372 | located in, IEA
- SPOM_SPBC11C11.06C: is active in, HDA PMID:16823372
- SPOM_SPBC1271.03C: is active in, HDA PMID:16823372
- SPOM_SPBC1271.05C: is active in, HDA PMID:16823372 | located in, IEA
- SPOM_SPBC1271.07C: is active in, HDA PMID:16823372 | located in, IEA
- SPOM_SPBC12C2.04: is active in, HDA PMID:16823372
- SPOM_SPBC1348.04: is active in, HDA PMID:16823372
- SPOM_SPBC13G1.15C: is active in, HDA PMID:16823372 | located in, IEA
- SPOM_SPBC14F5.01: is active in, HDA PMID:16823372
- SPOM_SPBC1539.02 (uncharacterized protein): is active in, HDA PMID:16823372; HDA (existence overlaps mitotic cell cycle phase) PMID:22146723 | located in, IEA
- SPOM_SPBC15D4.13C: is active in, HDA PMID:16823372 | located in, IEA
- SPOM_SPBC1604.16C: is active in, HDA PMID:16823372
- SPOM_SPBC1683.02: is active in, HDA PMID:16823372 | located in, IEA
- SPOM_SPBC1685.04: is active in, HDA PMID:16823372
- SPOM_SPBC16C6.01C: is active in, HDA PMID:16823372; IBA
- SPOM_SPBC16E9.15 (uncharacterized protein): is active in, HDA PMID:16823372; IBA
- SPOM_SPBC16G5.17: is active in, HDA PMID:16823372
- SPOM_SPBC1709.16C: is active in, HDA PMID:16823372 | located in, IEA
- SPOM_SPBC1773.12: is active in, HDA PMID:16823372; IBA
- SPOM_SPBC1773.16C: is active in, HDA PMID:16823372; IBA
- SPOM_SPBC1778.03C: is active in, HDA PMID:16823372
- SPOM_SPBC1778.07: is active in, HDA PMID:16823372; IBA | located in, IEA
- SPOM_SPBC1778.09: is active in, HDA PMID:16823372 | located in, IEA
- SPOM_SPBC17A3.06: is active in, HDA PMID:16823372; IBA | located in, IEA
- SPOM_SPBC17A3.08: is active in, HDA PMID:16823372 | located in, IEA
- SPOM_SPBC17G9.12C: is active in, HDA PMID:16823372 | located in, IEA
- SPOM_SPBC18E5.01: is active in, HDA PMID:16823372
- SPOM_SPBC18E5.08: is active in, HDA PMID:16823372 | located in, IEA
- SPOM_SPBC18H10.05: is active in, HDA PMID:16823372 | located in, IEA
- SPOM_SPBC19C7.04C: is active in, HDA PMID:16823372
- SPOM_SPBC19G7.04: is active in, HDA PMID:16823372 | located in, IEA
- SPOM_SPBC19G7.18C: is active in, HDA PMID:16823372 | located in, IEA
- SPOM_SPBC1A4.04 (uncharacterized protein): is active in, HDA PMID:16823372 | located in, IEA
- SPOM_SPBC1A4.11C: is active in, HDA PMID:16823372 | located in, IEA
- SPOM_SPBC20F10.02C: is active in, HDA PMID:16823372
- SPOM_SPBC21.03C: is active in, HDA PMID:16823372; IBA | located in, IEA
- SPOM_SPBC215.06C: is active in, HDA PMID:16823372 | located in, IEA
- SPOM_SPBC215.11C: is active in, HDA PMID:16823372 | located in, IEA
- SPOM_SPBC216.03: is active in, HDA PMID:16823372 | located in, IEA
- SPOM_SPBC21B10.08C: is active in, HDA PMID:16823372
- SPOM_SPBC21C3.12C: is active in, HDA PMID:16823372 | located in, IEA
- SPOM_SPBC21C3.15C: is active in, HDA PMID:16823372 | located in, IEA
- SPOM_SPBC21D10.08C: is active in, HDA PMID:16823372 | located in, IEA
- SPOM_SPBC23G7.10C (NADH-dependent flavin oxidoreductase): is active in, HDA PMID:16823372
- SPOM_SPBC24C6.09C: is active in, HDA PMID:16823372
- SPOM_SPBC25B2.08 (uncharacterized protein): is active in, HDA PMID:16823372
- SPOM_SPBC26H8.13C: is active in, HDA PMID:16823372 | located in, IEA
- SPOM_SPBC28E12.02: is active in, HDA PMID:16823372 | located in, IEA
- SPOM_SPBC28F2.05C: is active in, HDA PMID:16823372 | located in, IEA
- SPOM_SPBC30D10.05C: is active in, HDA PMID:16823372
- SPOM_SPBC30D10.14: is active in, HDA PMID:16823372 | located in, IEA
- SPOM_SPBC31F10.17C: is active in, HDA PMID:16823372; HDA (existence overlaps mitotic cell cycle phase) PMID:22146723 | located in, IEA
- SPOM_SPBC32H8.01C: is active in, HDA PMID:16823372
- SPOM_SPBC354.04: is active in, HDA PMID:16823372
- SPOM_SPBC365.04C: is active in, HDA PMID:16823372; IBA
- SPOM_SPBC3B8.08: is active in, HDA PMID:16823372 | located in, IEA
- SPOM_SPBC3E7.07C: is active in, HDA PMID:16823372 | located in, IEA
- SPOM_SPBC4.02C: is active in, HDA PMID:16823372
- SPOM_SPBC428.15: is active in, HDA PMID:16823372 | located in, IEA
- SPOM_SPBC4B4.12C: is active in, HDA PMID:16823372
- SPOM_SPBC530.07C: is active in, HDA PMID:16823372 | located in, IEA
- SPOM_SPBC530.11C: is active in, HDA PMID:16823372 | located in, IEA
- SPOM_SPBC557.02C: is active in, HDA PMID:16823372 | located in, IEA
- SPOM_SPBC56F2.05C: is active in, HDA PMID:16823372 | located in, IEA
- SPOM_SPBC577.03C: is active in, HDA PMID:16823372 | located in, IEA
- SPOM_SPBC685.08: is active in, HDA PMID:16823372
- SPOM_SPBC725.03: is active in, HDA PMID:16823372
- SPOM_SPBC776.06C: is active in, HDA PMID:16823372 | located in, IEA
- SPOM_SPBC800.12C: is active in, HDA PMID:16823372 | located in, IEA
- SPOM_SPBC83.12: is active in, HDA PMID:16823372
- SPOM_SPBC83.16C: is active in, HDA PMID:16823372 | located in, ISS; IEA
- SPOM_SPBC887.08: is active in, HDA PMID:16823372
- SPOM_SPBC8D2.11: is active in, HDA PMID:16823372
- SPOM_SPBC8D2.16C (uncharacterized protein): is active in, HDA PMID:16823372 | located in, IEA
- SPOM_SPBC8E4.04: is active in, HDA PMID:16823372 | located in, IEA
- SPOM_SPBC8E4.05C: is active in, HDA PMID:16823372 | located in, IEA
- SPOM_SPBC9B6.11C: is active in, HDA PMID:16823372 | located in, IEA
- SPOM_SPBCPT2R1.03 (uncharacterized protein): is active in, HDA PMID:16823372 | located in, IEA
- SPOM_SPBP19A11.07C: is active in, HDA PMID:16823372 | located in, IEA
- SPOM_SPBP35G2.04C: is active in, HDA PMID:16823372
- SPOM_SPBP4H10.12 (protein with a role in ER insertion of tail-anchored membrane proteins): is active in, HDA PMID:16823372 | located in, IEA
- SPOM_SPBP4H10.16C: is active in, HDA PMID:16823372; IBA | located in, IEA
- SPOM_SPBP4H10.17C (carboxyl methyl esterase): is active in, HDA PMID:16823372
- SPOM_SPBP8B7.31: is active in, HDA PMID:16823372 | located in, IEA
- SPOM_SPBPB10D8.02C: is active in, HDA PMID:16823372 | located in, IEA
- SPOM_SPBPB2B2.05: is active in, HDA PMID:16823372 | located in, IEA
- SPOM_SPBPB2B2.08: is active in, HDA PMID:16823372 | located in, IEA
- SPOM_SPCC1020.07 (pseudouridine-5'-phosphatase): is active in, HDA PMID:16823372 | located in, IEA
- SPOM_SPCC1020.13C: is active in, HDA PMID:16823372 | located in, IEA
- SPOM_SPCC11E10.09C: is active in, HDA PMID:16823372
- SPOM_SPCC1259.08: is active in, HDA PMID:16823372 | located in, IEA
- SPOM_SPCC126.01C: is active in, HDA PMID:16823372; IBA
- SPOM_SPCC126.11C: is active in, HDA PMID:16823372; IBA
- SPOM_SPCC126.12: is active in, HDA PMID:16823372
- SPOM_SPCC13B11.03C (hydroxyacylglutathione hydrolase): is active in, HDA PMID:16823372 | located in, IEA
- SPOM_SPCC1494.01: is active in, HDA PMID:16823372 | located in, IEA
- SPOM_SPCC162.02C: is active in, HDA PMID:16823372
- SPOM_SPCC1620.12C: is active in, HDA PMID:16823372 | located in, IEA
- SPOM_SPCC1620.13: is active in, HDA PMID:16823372 | located in, IEA
- SPOM_SPCC16A11.03C: is active in, HDA PMID:16823372 | located in, IEA
- SPOM_SPCC16A11.15C: is active in, HDA PMID:16823372
- SPOM_SPCC1739.08C: is active in, HDA PMID:16823372 | located in, IEA
- SPOM_SPCC18.10: is active in, HDA PMID:16823372 | located in, IEA
- SPOM_SPCC18.17C: is active in, HDA PMID:16823372 | located in, IEA
- SPOM_SPCC18B5.05C: is active in, HDA PMID:16823372 | located in, IEA
- SPOM_SPCC191.01: is active in, HDA PMID:16823372 | located in, IEA
- SPOM_SPCC191.03C: is active in, HDA PMID:16823372
- SPOM_SPCC191.05C: is active in, HDA PMID:16823372 | located in, IEA
- SPOM_SPCC191.10: is active in, HDA PMID:16823372
- SPOM_SPCC1919.07: is active in, HDA PMID:16823372 | located in, IEA
- SPOM_SPCC24B10.02C: is active in, HDA PMID:16823372 | located in, IEA
- SPOM_SPCC24B10.03: is active in, HDA PMID:16823372 | located in, IEA
- SPOM_SPCC24B10.18: is active in, HDA PMID:16823372
- SPOM_SPCC24B10.20: is active in, HDA PMID:16823372 | located in, IEA
- SPOM_SPCC285.04: is active in, HDA PMID:16823372
- SPOM_SPCC297.05: is active in, HDA PMID:16823372 | located in, IEA
- SPOM_SPCC297.06C: is active in, HDA PMID:16823372
- SPOM_SPCC306.07C: is active in, HDA PMID:16823372
- SPOM_SPCC320.03: is active in, HDA PMID:16823372 | located in, IEA
- SPOM_SPCC320.06 (uncharacterized protein): is active in, HDA PMID:16823372
- SPOM_SPCC417.09C: is active in, HDA PMID:16823372; IBA
- SPOM_SPCC417.12: is active in, HDA PMID:16823372 | located in, IEA
- SPOM_SPCC4B3.06C: is active in, HDA PMID:16823372 | located in, IEA
- SPOM_SPCC4F11.03C: is active in, HDA PMID:16823372; HDA (existence overlaps mitotic cell cycle phase) PMID:22146723
- SPOM_SPCC4G3.03: is active in, HDA PMID:16823372 | located in, IEA
- SPOM_SPCC5E4.10C: is active in, HDA PMID:16823372
- SPOM_SPCC613.08: is active in, HDA PMID:16823372; IBA
- SPOM_SPCC622.15C: is active in, HDA PMID:16823372 | located in, IEA
- SPOM_SPCC63.06: is active in, HDA PMID:16823372 | located in, IEA
- SPOM_SPCC645.12C: is active in, HDA PMID:16823372 | located in, IEA
- SPOM_SPCC663.08C: is active in, HDA PMID:16823372 | located in, IEA
- SPOM_SPCC663.09C: is active in, HDA PMID:16823372 | located in, IEA
- SPOM_SPCC70.08C (methyltransferase): is active in, HDA PMID:16823372 | located in, IEA
- SPOM_SPCC737.07C: is active in, HDA PMID:16823372 | located in, IEA
- SPOM_SPCC757.04: is active in, ISM | located in, IEA
- SPOM_SPCC777.02 (transcription factor): is active in, HDA PMID:16823372 | located in, IEA
- SPOM_SPCC777.03C: is active in, HDA PMID:16823372 | located in, IEA
- SPOM_SPCC777.06C: is active in, HDA PMID:16823372 | located in, IEA
- SPOM_SPCC794.15: is active in, HDA PMID:16823372
- SPOM_SPCC895.08C (uncharacterized protein): is active in, HDA PMID:16823372 | located in, IEA
- SPOM_SPCC965.09 (omega-amidase-like protein): is active in, HDA PMID:16823372 | located in, IEA
- SPOM_SPCC965.10: is active in, HDA PMID:16823372; IBA | located in, IEA
- SPOM_SPCC965.14C: is active in, HDA PMID:16823372; IBA | located in, IEA
- SPOM_SPCPB16A4.06C: is active in, HDA PMID:16823372
- spp1: is active in, IDA (existence overlaps mitotic cell cycle phase) PMID:11160827; HDA PMID:16823372 | located in, IEA
- spp2: is active in, HDA PMID:16823372 | located in, IEA
- spp27: is active in, HDA PMID:16823372; IBA | located in, IEA
- spp41: is active in, HDA PMID:16823372
- spt16: is active in, HDA PMID:16823372; IDA PMID:17614284 | located in, ISS; IEA
- spt2: is active in, HDA PMID:16823372 | located in, IEA
- spt20: is active in, HDA PMID:16823372 | located in, IEA
- spt3: is active in, HDA PMID:16823372 | located in, EXP PMID:9559549; IEA
- spt4: is active in, HDA PMID:16823372 | located in, NAS PMID:19460865; IEA
- spt5: is active in, HDA PMID:16823372 | located in, NAS PMID:19460865; IEA
- spt6: is active in, HDA PMID:16823372 | located in, IEA
- spt7: is active in, HDA PMID:16823372 | located in, IEA
- spt8 (SAGA complex subunit Spt8): is active in, HDA PMID:16823372 | located in, IEA
- sqs2: is active in, HDA PMID:16823372 | located in, IEA
- sqt1: is active in, HDA PMID:16823372 | located in, IEA
- srb6: is active in, HDA PMID:16823372 | located in, IEA
- srb7: is active in, HDA PMID:16823372 | located in, IEA
- sre1: is active in, IBA | located in, EXP PMID:16537923; IEA
- srk1: is active in, IDA (existence overlaps cellular response to oxidative stress) PMID:12080074; IDA (existence overlaps cellular response to heat) PMID:12080074; IDA (existence overlaps cellular response to salt stress) PMID:12080074; IBA | located in, IEA
- srm1: is active in, HDA PMID:16823372
- srp1: is active in, IDA PMID:10373577; HDA PMID:16823372; IDA PMID:17362205 | located in, IEA
- srp101: is active in, HDA PMID:16823372
- srp14: is active in, HDA PMID:16823372
- srp2: is active in, IDA PMID:10373577; IDA PMID:17362205; IBA | located in, IEA
- srp21: is active in, HDA PMID:16823372
- srp72: is active in, HDA PMID:16823372
- srr1 (SRR1 family protein, DNA-repair associated protein, Srr1, conflicting annotations across species): is active in, HDA PMID:16823372; IBA | located in, IEA
- srs2: is active in, HDA PMID:16823372; IBA | located in, IEA
- srw1: is active in, HDA PMID:16823372 | located in, IEA
- srx1: is active in, HDA PMID:16823372 | located in, IEA
- ssa2: is active in, HDA PMID:16823372; IDA PMID:24768994; IBA
- ssb1 (DNA replication factor A subunit Ssb1): is active in, HDA PMID:16823372 | located in, IEA
- ssb2: is active in, HDA PMID:16823372 | located in, IEA
- ssb3: is active in, HDA PMID:16823372 | located in, IEA
- ssl1: is active in, HDA PMID:16823372 | located in, IEA
- ssl3: is active in, HDA PMID:16823372 | located in, IEA
- ssn6: is active in, HDA PMID:16823372; IDA PMID:17101775 | located in, NAS PMID:15632072; IEA
- ssp2: is active in, HDA PMID:16823372; IDA (existence overlaps cellular response to glucose starvation) PMID:22140232; IDA (existence overlaps cellular response to glucose stimulus) PMID:22140232; IDA (existence overlaps cellular response to nitrogen starvation) PMID:22375066; 3 more | located in, IEA
- ssr1: is active in, HDA PMID:16823372 | located in, IEA
- ssr3: is active in, HDA PMID:16823372; IBA | located in, IEA
- ssr4: is active in, HDA PMID:16823372 | located in, IEA
- sst4: is active in, HDA PMID:16823372
- sst6: is active in, HDA PMID:16823372
- ssu72: is active in, HDA PMID:16823372 | located in, NAS PMID:33711009; IEA
- ssz1: is active in, HDA PMID:16823372; IBA | located in, IEA
- stc1: is active in, HDA PMID:16823372
- ste11: is active in, HDA PMID:16823372; IDA PMID:20634885; IDA (existence overlaps cellular response to nitrogen starvation) PMID:21879336; IDA PMID:8945514; 1 more | located in, IEA
- ste20: is active in, HDA PMID:16823372
- ste7: is active in, HDA PMID:16823372; EXP PMID:41844616
- stg1: is active in, HDA PMID:16823372
- sti1 (chaperone activator Sti1): is active in, HDA PMID:16823372
- stn1: is active in, HDA PMID:16823372 | located in, IEA
- stp1: is active in, HDA PMID:16823372
- sty1: is active in, IDA (existence overlaps cellular response to salt stress) PMID:10233152; EXP (existence overlaps cellular hyperosmotic salinity response) PMID:12181336; IDA (existence overlaps cellular response to methylglyoxal) PMID:16141205; IDA (existence overlaps mitotic G2 cell cycle arrest in response to glucose starvation) PMID:16141205; 7 more | located in, IEA
- sua7: is active in, HDA PMID:16823372; IBA | located in, IEA
- sub1: is active in, HDA PMID:16823372; EXP PMID:18459978; IBA | located in, IEA
- suc1: is active in, HDA PMID:16823372; IBA
- suc22: is active in, IDA PMID:12695334; HDA PMID:16823372; IDA PMID:24652833 | located in, IEA
- svf1: is active in, HDA PMID:16823372 | located in, ISS; IEA
- svf2: is active in, HDA PMID:16823372 | located in, IEA
- swc3: is active in, HDA PMID:16823372 | located in, IEA
- swc4: is active in, HDA PMID:16823372 | located in, IEA
- swc5: is active in, HDA PMID:16823372 | located in, IEA
- swd1: is active in, HDA PMID:16823372 | located in, NAS PMID:25356590; IEA
- swd2 (Set1C complex subunit Swd2.1): located in, NAS PMID:25356590; IEA
- swd22: is active in, HDA PMID:16823372 | located in, NAS PMID:33711009; IEA
- swd3: is active in, HDA PMID:16823372 | located in, NAS PMID:25356590; IEA
- swi1: located in, IDA PMID:14560029; IDA PMID:15367656; IEA
- swi10: is active in, HDA PMID:16823372 | located in, IEA
- swi2: is active in, IDA PMID:15537537; HDA PMID:16823372
- swi3: located in, IDA PMID:15367656; IEA
- swi5: is active in, IDA PMID:17304215
- swi6: is active in, IDA PMID:11069763 | located in, EXP PMID:18761674; IEA
- swr1: is active in, HDA PMID:16823372 | located in, IEA
- sws1: is active in, HDA PMID:16823372
- swt1: is active in, HDA PMID:16823372; IBA | located in, IEA
- sxa2: is active in, HDA PMID:16823372
- syo2: is active in, HDA PMID:16823372 | located in, IEA
- tad1: is active in, HDA PMID:16823372 | located in, IEA
- tad2: is active in, ISO; IBA
- tad3: is active in, HDA PMID:16823372; IBA | located in, IEA
- taf10: is active in, HDA PMID:16823372 | located in, IEA
- taf11: is active in, HDA PMID:16823372 | located in, IEA
- taf12 (SAGA complex/transcription factor TFIID complex subunit A Taf12): is active in, HDA PMID:16823372 | located in, IEA
- taf2: is active in, HDA PMID:16823372 | located in, IEA
